Anatomic Stage II Breast Cancer AJCC v8
Homo sapiens, DisGeNET, all sources

UMLS: C4528554
Class: Neoplastic Process

Score below 0.1, mostly text-mined (9):
ERBB2, BRCA1, CSF3, NEU1, PTPN2, CCL5, NEURL1, PGRMC2, MIR652
